# purine ribonucleoside binding (GO:0032550)

Organism: Danio rerio
Source: FishEnrichr library GO Molecular Function 2018
Set type: genes annotated to a Gene Ontology molecular function

Genes (149):
- LOC101882698 (GTPase IMAP family member 9)
- zgc:110286 (zgc:110286)
- irge4 (immunity-related GTPase family, e4)
- tuba1a (tubulin, alpha 1a)
- si:dkey-120c6
- rhot1a (ras homolog family member T1a)
- ran (RAN, member RAS oncogene family)
- irge3 (immunity-related GTPase family, e3)
- irgf3 (immunity-related GTPase family, f3)
- tubb1 (tubulin, beta 1 class VI)
- cdc42l2 (cell division cycle 42 like 2)
- arf3b (ARF GTPase 3b)
- rhobtb2b (Rho related BTB domain containing 2b)
- tuba8l3 (tubulin, alpha 8 like 3)
- arl4ca (ARF like GTPase 4Ca)
- si:dkeyp-67a8
- arl11 (ARF like GTPase 11)
- zgc:195075 (zgc:195075)
- si:dkey-30g5
- arf4b (ARF GTPase 4b)
- si:ch211-254c8
- rem2 (RAS (RAD and GEM)-like GTP binding 2)
- tuba7l (tubulin, alpha 7 like)
- rnd1a (Rho family GTPase 1a)
- si:ch211-114n24
- rhof (ras homolog family member F)
- rhoq (ras homolog family member Q)
- LOC100149190
- rac1l (Rac family small GTPase 1, like)
- rhoca (ras homolog family member Ca)
- arl5c (ARF like GTPase 5C)
- si:ch211-280c16
- arf6a (ARF GTPase 6a)
- gch1 (GTP cyclohydrolase 1)
- zgc:158417 (zgc:158417)
- rhobtb2a (Rho related BTB domain containing 2a)
- irgf1 (immunity-related GTPase family, f1)
- zgc:152753 (zgc:152753)
- arf1 (ARF GTPase 1)
- zgc:136870 (zgc:136870)
- rhoj (ras homolog family member J)
- arf3a (ARF GTPase 3a)
- tubb4bl (tubulin, beta 4B class IVb-like)
- zgc:172090 (zgc:172090)
- cdc42 (cell division cycle 42)
- LOC571582 (LOC571582)
- tuba4l (tubulin, alpha 4 like)
- zgc:65894 (zgc:65894)
- tube1 (tubulin, epsilon 1)
- tubd1 (tubulin, delta 1)
- tubg1 (tubulin, gamma 1)
- tuba1b (tubulin, alpha 1b)
- rhot1b (ras homolog family member T1)
- lsg1 (large 60S subunit nuclear export GTPase 1)
- tubb2 (tubulin, beta 2A class IIa)
- gnl3 (G protein nucleolar 3)
- si:ch73-308m11
- LOC100537765 (ras-related C3 botulinum toxin substrate 1-like)
- arf4a (ARF GTPase 4a)
- rac3b (Rac family small GTPase 3b)
- si:dkey-185m8
- rnd1b (Rho family GTPase 1b)
- si:dkey-23k10
- LOC100148249 (GTPase IMAP family member 9-like)
- gem (GTP binding protein overexpressed in skeletal muscle)
- rac2 (Rac family small GTPase 2)
- rhoaa (ras homolog gene family, member Aa)
- tuba1c (tubulin, alpha 1c)
- rhoga (ras homolog family member Ga)
- rnd3a (Rho family GTPase 3a)
- tuba8l4 (tubulin, alpha 8 like 4)
- si:dkey-175d9
- arf2b (ARF GTPase 2b)
- arl1 (ARF like GTPase 1)
- zgc:153642 (zgc:153642)
- arl14 (ARF like GTPase 14)
- tubb4ba (tubulin, beta 4B class IVba)
- tuba8l2 (tubulin, alpha 8 like 2)
- LOC571092 (GTPase IMAP family member 9)
- gch2 (GTP cyclohydrolase 2)
- rhogd (ras homolog gene family, member Gd)
- tubb4bb (tubulin, beta 4B class IVbb)
- LOC108179182 (GTPase IMAP family member 4-like)
- rnd3b (Rho family GTPase 3b)
- si:dkey-1c7
- rrad (Ras-related associated with diabetes)
- rhoua (ras homolog family member Ua)
- zgc:172131 (zgc:172131)
- trim23 (tripartite motif containing 23)
- rac3a (Rac family small GTPase 3a)
- rhov (ras homolog family member V)
- rhogb (ras homolog family member Gb)
- suclg1 (succinate-CoA ligase GDP/ADP-forming subunit alph)
- zgc:152658 (zgc:152658)
- rhoac (ras homolog gene family, member Ac)
- si:dkey-73p2
- rnd2 (Rho family GTPase 2)
- tubb5 (tubulin, beta 5)
- rhogc (ras homolog gene family, member Gc)
- rhocb (ras homolog family member Cb)
- zgc:171452 (zgc:171452)
- rhoub (ras homolog family member Ub)
- LOC100148237 (GTPase IMAP family member 4-like)
- LOC571124 (LOC571124)
- zgc:113625 (zgc:113625)
- arl6 (ARF like GTPase 6)
- zgc:165583 (zgc:165583)
- rac1b (Rac family small GTPase 1b)
- rhobtb1 (Rho related BTB domain containing 1)
- rhoab (ras homolog gene family, member Ab)
- si:ch211-139n6
- tubb6 (tubulin, beta 6 class V)
- si:ch211-133l11
- si:dkey-88j15
- tuba2 (tubulin, alpha 2)
- arl4ab (ARF like GTPase 4Ab)
- sec14l8 (SEC14-like lipid binding 8)
- tuba5 (tubulin alpha 5)
- si:ch211-113e8
- si:dkey-6b12
- tsr1 (TSR1 ribosome maturation factor)
- zgc:194443 (zgc:194443)
- arf2a (ARF GTPase 2a)
- si:dkey-110g7
- bms1 (BMS1 ribosome biogenesis factor)
- arl8 (ADP-ribosylation factor-like 8)
- arl5a (ARF like GTPase 5A)
- arl4aa (ARF like GTPase 4Aa)
- arl4cb (ARF like GTPase 4Cb)
- LOC100334176 (GTPase IMAP family member 8)
- LOC799889
- si:dkeyp-69e1
- zgc:113442 (zgc:113442)
- si:ch1073-165f9
- rhoh (ras homolog family member H)
- si:ch211-214j24
- cdc42l (cell division cycle 42, like)
- rac1a (Rac family small GTPase 1a)
- zgc:77650 (zgc:77650)
- LOC108179126 (GTPase IMAP family member 8)
- arl3b (ARF like GTPase 3b)
- rhot2 (ras homolog family member T2)
- si:dkey-263f15
- arl4d (ARF like GTPase 4D)
- zgc:172091 (zgc:172091)
- rem1 (RAS (RAD and GEM)-like GTP-binding 1)
- si:ch73-199e17
- LOC100149227
- si:dkey-125e8
